Endothelial cell, External genitalia
Mus musculus, CellMarker 2.0

Cell Ontology: CL:0000115
Papers: Developmental and sexual dimorphic atlas of the prenatal mouse external genitalia at the single-cell level. Proceedings of the National Academy of Sciences of the United States of America 2021 (PMID 34155146)
Tissue: External genitalia
Condition: normal

Marker genes (3):
- Cdh5 (cadherin 5): experiment (PMID 34155146)
- Egfl7 (EGF-like domain 7): experiment (PMID 34155146)
- Pecam1 (platelet/endothelial cell adhesion molecule 1): experiment (PMID 34155146)
